Disease: Paranoid Disorders
Species: Rattus norvegicus
Database: Rat Genome Database disease ontology annotations
Description: Chronic mental disorders in which there has been an insidious development of a permanent and unshakeable delusional system (persecutory delusions or delusions of jealousy), accompanied by preservation of clear and orderly thinking. Emotional responses and behavior are consistent with the delusional state.
Identifier: DOID:9004890
Synonyms: Paranoia; Paranoias; Paranoid Disorder; Paranoid Psychoses
Parent terms: is a Schizophrenia Spectrum and Other Psychotic Disorders
Evidence codes: ISO sequence orthology

Genes annotated directly (9):
- Manea (mannosidase, endo-alpha): ISO from CTD PMID:18438686 | susceptibility, ISO PMID:18438686; ISO PMID:19255376
- Dnah8 (dynein, axonemal, heavy chain 8): ISO from CTD PMID:18438686 | susceptibility, ISO PMID:18438686
- Slc6a3 (solute carrier family 6 member 3): ISO from CTD PMID:8825631
- Comt (catechol-O-methyltransferase): susceptibility, ISO PMID:21656904
- Gys2 (glycogen synthase 2): ISO from ClinVar
- Tyk2 (tyrosine kinase 2): ISO from CTD PMID:18438686 | susceptibility, ISO PMID:18438686
- Ice2 (interactor of little elongation complex ELL subunit 2): ISO from CTD PMID:18438686 | susceptibility, ISO PMID:18438686
- Dbh (dopamine beta-hydroxylase): ISO from CTD PMID:10673769
- Hsd3b2 (hydroxy-delta-5-steroid dehydrogenase, 3 beta- and steroid delta-isomerase 2): ISO from CTD PMID:22356824
